Phenotype: abnormal dorsal interneuron 5 morphology
Species: Mus musculus
Database: Mouse Genome Informatics, Mammalian Phenotype annotations of single-gene genotypes
Description: any structural anomaly of the dorsal interneurons that are roof-plate independent, glutamatergic, somatosensory, project contralaterally, and are characterized by expression of Pax6, Irx3, Dbx2, Ascl1, Lbx1, Tlx3, Lmxb1b, and Brn3a
Identifier: MP:0021096
Synonyms: abnormal dI5 morphology
Parent terms: is a abnormal dorsal interneuron morphology

Genes whose perturbation gives this phenotype (3):
- Neurog2 (neurogenin 2): Neurog2<tm3(Ascl1)Fgu>/Neurog2<+> PMID:15901662; Neurog2<tm3(Ascl1)Fgu>/Neurog2<tm3(Ascl1)Fgu> PMID:15901662
- Lbx1 (ladybird homeobox 1): Lbx1<em1Mwil>/Lbx1<em1Mwil> PMID:34906895
- Ascl1 (achaete-scute family bHLH transcription factor 1): Ascl1<tm1And>/Ascl1<tm1And> PMID:15901662
